Organism: Rattus norvegicus
Source: Alliance of Genome Resources disease annotations
Evidence codes: IEA electronic annotation

Associated genes (2):
- Wfs1 (wolframin ER transmembrane glycoprotein): implicated via orthology, IEA based on WFS1 (Hsa)
- Opa1 (OPA1, mitochondrial dynamin like GTPase): implicated via orthology, IEA based on OPA1 (Hsa); IEA based on MGM1 (Sce), OPA1 (Hsa), Opa1 (Dme), Opa1 (Mmu)

Disease: optic atrophy 1
An optic atrophy characterized by early childhood onset of visual impairment, temporal optic disc pallor, color vision deficits, and centrocecal scotoma of variable density that has material basis in heterozygous mutation in the OPA1 gene on chromosome 3q29.
Identifier: DOID:0111441
Synonyms: AUTOSOMAL DOMINANT OPTIC ATROPHY CLASSIC FORM; autosomal dominant optic atrophy Kjer type; dominant optic atrophies; Dominant Optic Atrophy; hereditary optic atrophy, autosomal dominant; hereditary optic atrophy, dominant
Parent terms: is a autosomal dominant disease; is a mitochondrial metabolism disease; is a Hereditary Optic Atrophies
